Serous retinal detachment
Homo sapiens, Human Phenotype Ontology gene annotations

A type of retinal detachment such that fluid is present in the subretinal space and separate the neurosensory retina from the retinal pigment epithelium. It is not associated with a full-thickness break nor a tractional component. Due to breakdown of outer blood-retina barrier or increased exudation from abnormal vasculature or defective outflow.

Identifier: HP:0012231
Synonyms: Exudative retinal detachment; Non-rhegmatogenous retinal detachment
Parent terms: is a Retinal detachment

Genes with this phenotype in their diseases (13):
- CFH (complement factor H): Autosomal dominant drusen (ORPHA:75376, occasional)
- CFI (complement factor I): Autosomal dominant drusen (ORPHA:75376, occasional)
- CTC1 (CST telomere replication complex component 1): cerebroretinal microangiopathy with calcifications and cysts 1 (OMIM:612199)
- DNMT3B (DNA methyltransferase 3 beta): Facioscapulohumeral dystrophy (ORPHA:269, occasional)
- DUX4 (double homeobox 4): Facioscapulohumeral dystrophy (ORPHA:269, occasional)
- DUX4L1 (double homeobox 4 like 1 (pseudogene)): Facioscapulohumeral dystrophy (ORPHA:269, occasional)
- EFEMP1 (EGF-like fibulin extracellular matrix protein 1): Autosomal dominant drusen (ORPHA:75376, occasional)
- FRG1 (FSHD region gene 1): facioscapulohumeral muscular dystrophy 1 (OMIM:158900); Facioscapulohumeral dystrophy (ORPHA:269, occasional)
- IGFBP7 (insulin like growth factor binding protein 7): familial retinal arterial macroaneurysm (OMIM:614224)
- LRP5 (LDL receptor related protein 5): Osteoporosis-pseudoglioma syndrome (ORPHA:2788, frequent); osteoporosis-pseudoglioma syndrome (OMIM:259770, 1/5)
- MAX (MYC associated transcriptional regulator X): polydactyly-macrocephaly syndrome (OMIM:620712, 1/2)
- SMCHD1 (structural maintenance of chromosomes flexible hinge domain containing 1): Facioscapulohumeral dystrophy (ORPHA:269, occasional)
- TINF2 (TERF1 interacting nuclear factor 2): Revesz syndrome (OMIM:268130, 2/2); dyskeratosis congenita, autosomal dominant 3 (OMIM:613990, 1/12); Revesz syndrome (ORPHA:3088, frequent)
